Organism: Mus musculus (genes given as human orthologs)
Source: Harmonizome dataset MPO Gene-Phenotype Associations
Set type: phenotype
Association: gene-phenotype associations from phenotyping studies of knockout mice
Measurement: association by various assays depending on phenotype

Genes (2):
- MN1 (MN1 proto-oncogene, transcriptional regulator)
- NKX3-2 (NK3 homeobox 2)

Set: basisphenoid bone hypoplasia
underdevelopment or reduced size, usually due to reduced cell number, in part of the base of the cranium between the basioccipital and the presphenoid, which usually ossifies separately in the embryo or in the young, and becomes a part of the sphenoid in the adult; in many animals it persists as a separate bone between the basioccipital bone and the presphenoidal bone (Mammalian Phenotype Ontology, MP_0004461)
Link: http://www.informatics.jax.org/searches/Phat.cgi?id=MP:0004461
